mRNA transport (GO:0051028)
Caenorhabditis elegans, WormEnrichr library Coexpression Predicted GO Biological Process 2018

Set type: genes predicted for the term from their co-expression with genes already linked to it

Genes (107):
- hcp-6 (Condensin-2 complex subunit hcp-6)
- mus-101 (BRCT domain-containing protein)
- orc-5 (Origin recognition complex subunit 5 C-terminal domain-containing protein)
- set-1 (Histone-lysine N-methyltransferase set-1;SET domain-containing protein)
- rnh-2 (Ribonuclease H2 subunit A)
- rae-1 (mRNA export factor rae-1)
- him-10 (Kinetochore protein Nuf2 homolog)
- emb-5 (Suppressor of Ty 6 homolog)
- npp-15 (Nuclear pore complex protein 15)
- kle-2 (Condensin-2 complex subunit kle-2)
- mcm-4 (DNA replication licensing factor mcm-4)
- skp-1 (mammalian SKIP (Ski interacting protein) homolog)
- pola-1 (DNA polymerase)
- pold-1 (DNA polymerase delta catalytic subunit)
- apc-1 (Anaphase-promoting complex subunit 1)
- spt-16 (FACT complex subunit spt-16)
- tim-1 (Protein timeless homolog)
- npp-18 (Nucleoporin SEH1)
- hcf-1 (Host cell factor homolog hcf-1)
- ergo-1 (Piwi domain-containing protein;Piwi-like protein ergo-1)
- tdp-1 (Tar DNA-binding protein homolog 1)
- ani-1 (Anillin-like protein 1)
- prmt-9 (PRotein arginine MethylTransferase)
- sut-6 (FHA domain-containing protein)
- plk-1 (Serine/threonine-protein kinase plk-1)
- drsh-1 (Ribonuclease 3)
- fzy-1 (WD repeat-containing protein fzy-1)
- prp-19 (Pre-mRNA-processing factor 19)
- pri-1 (DNA primase small subunit)
- wdr-5.1 (WD repeat-containing protein wdr-5.1)
- efl-1 (E2F/DP family winged-helix DNA-binding domain-containing protein)
- mcm-10 (Protein MCM10 homolog)
- tftc-3 (TPR_REGION domain-containing protein)
- dsh-2 (DiSHevelled related)
- ulp-2 (Ubiquitin-like protease 2;Ubiquitin-like protease family profile domain-containing protein)
- pcn-1 (Proliferating cell nuclear antigen)
- ctf-4 (WDHD1/CFT4 second beta-propeller domain-containing protein)
- tba-1 (Tubulin alpha chain)
- swsn-2.2 (SWI/SNF chromatin-remodeling accessory subunit 2)
- toe-2 (Target of ERK kinase mpk-1)
- zen-4 (Kinesin-like protein)
- stip-1 (Septin and tuftelin-interacting protein 1 homolog;Tuftelin interacting protein N-terminal domain-containing protein)
- hsr-9 (Protein hsr-9)
- npp-19 (Nucleoporin NUP35)
- mrg-1 (Mortality factor related protein 1)
- dscc-1 (Sister chromatid cohesion protein DCC1)
- ari-1.2 (RBR-type E3 ubiquitin transferase)
- eftu-2 (Tr-type G domain-containing protein)
- mei-1 (Meiotic spindle formation protein mei-1)
- pig-1 (Maternal embryonic leucine zipper kinase)
- zipt-2.4 (Zinc transporter ZIP3)
- rfc-3 (Replication factor C subunit 3)
- ddx-17 (RNA helicase)
- cdk-1 (Cyclin-dependent kinase 1)
- lex-1 (Tat-binding homolog 7)
- npp-8 (Nucleoporin Nup133/Nup155-like C-terminal domain-containing protein;Nucleoporin Nup133/Nup155-like N-terminal domain-containing protein;Nucleoporin_N domain-containing protein)
- cyk-4 (Rac GTPase-activating protein 1)
- rpa-2 (Replication protein A C-terminal domain-containing protein)
- wapl-1 (WAPL domain-containing protein;Wings apart-like protein homolog 1)
- mtr-4 (mRNA transport homolog 4)
- san-1 (BUB1 N-terminal domain-containing protein)
- slx-1 (Structure-specific endonuclease subunit SLX1 homolog)
- gmpr-1 (GMP reductase)
- npp-10 (Nuclear pore complex protein Nup98)
- lin-35 (Retinoblastoma-like protein homolog lin-35)
- lin-65 (ML domain-containing protein;RING-type domain-containing protein;uncharacterized protein)
- sftb-1 (Splicing factor 3B subunit 1 domain-containing protein)
- act-2 (Actin-2)
- sdc-1 (C2H2-type domain-containing protein;Zinc finger protein sdc-1)
- cfp-1 (CXXC-type zinc finger protein 1)
- pole-1 (DNA polymerase epsilon catalytic subunit)
- lmn-1 (Lamin-1)
- lin-54 (CRC domain-containing protein;Protein lin-54)
- hel-1 (Spliceosome RNA helicase DDX39B homolog)
- scc-1 (Sister chromatid cohesion protein 1)
- capg-2 (CAP-G condensin subunit)
- isw-1 (Chromatin-remodeling complex ATPase chain isw-1)
- cyb-1 (G2/mitotic-specific cyclin-B1)
- vrk-1 (Serine/threonine-protein kinase VRK1)
- fbxl-2 (F-box domain-containing protein)
- pash-1 (DRBM domain-containing protein)
- lin-53 (putative histone-binding protein lin-53)
- T19H12.2 (Acidic leucine-rich nuclear phosphoprotein 32-related protein 2)
- rnr-1 (Ribonucleoside-diphosphate reductase large subunit)
- him-17 (High Incidence of Males (increased X chromosome loss))
- rpa-1 (putative replication factor A 73 kDa subunit)
- hira-1 (Protein HIRA;Protein HIRA-like C-terminal domain-containing protein)
- dpl-1 (Transcription factor dpl-1)
- adr-2 (Double-stranded RNA-specific adenosine deaminase adr-2)
- nasp-2 (Tetratricopeptide SHNi-TPR domain-containing protein)
- zyg-12 (Zygote defective protein 12)
- knl-1 (Outer kinetochore KNL1 complex subunit knl-1)
- rnr-2 (Ribonucleoside-diphosphate reductase small chain)
- ubq-1 (Ubiquitin-related)
- srrt-1 (Serrate RNA effector molecule homolog)
- flh-1 (FLYWCH transcription factor 1)
- bub-3 (Mitotic checkpoint protein bub-3)
- ran-1 (GTP-binding nuclear protein ran-1)
- icp-1 (Inner centromere protein ARK-binding domain-containing protein)
- gon-4 (GON-4-like protein)
- syf-3 (Pre-mRNA-splicing factor Syf1/CRNKL1-like C-terminal HAT-repeats domain-containing protein)
- mes-4 (Histone-lysine N-methyltransferase mes-4)
- mcm-7 (DNA replication licensing factor MCM7)
- ndc-80 (Kinetochore protein ndc-80)
- lrr-1 (PIF1/LRR1 pleckstrin homology domain-containing protein)
- npp-5 (Nuclear pore complex protein 5)
- F56F11.4 (AAA+ ATPase domain-containing protein)
